# 2,4,5-trichlorophenoxyacetic acid

Organism: Homo sapiens
Source: DSigDB
Evidence: PubChem bioassay activity

Targets (1):
- NFE2L2 (NFE2 like bZIP transcription factor 2): Ratio Potency (uM) 61.1927 uM
